Set: Artery - Coronary Female 60-69
Species: Homo sapiens
Database: Enrichr library GTEx Tissues V8 2023
Set type: genes expressed above or below average in a tissue or tissue sample
Resource: https://gtexportal.org/home/

Up-regulated or higher (82):
AEBP1, ANTXR1, ARL4AP5, ART4, ASPN, ATP10A, BGN, C1QTNF1, CARMIL1, CCDC190, CCDC3, CD151, CFH, COL14A1, COL18A1, COL21A1, COL4A2, COL4A4, CPED1, CPXM2, CRIP1, CTPS1, DUXA, ECM2, EFEMP1,
ENPP4, FBLIM1, FMOD, FOXS1, FRK, GPR20, HAPLN1, HAUS7, HEYL, IGFBP7, ITGA10, ITGA8, JADE1, KALRN, KCNA5, KCNK15, KCNT2, LGR6, LRRC17, LTBP1, LTBP2, MCAM, MEGF6, MFAP4, MFGE8,
MMP23B, MSC, MTHFD1L, MYO1D, NT5DC2, NTF3, NTRK3, OGN, OMD, PCDHB16, PCOLCE2, PDGFA, PPP1R14A, PRKG1, PTGIS, S1PR3, SCARF2, SMIM10, SORT1, SPARCL1, ST6GAL2, SUSD5, TAGLN, TBX18, TBX2,
TBXA2R, TGM2, THBS2, TIMP1, TNFRSF11B, TRABD2B, VCAN
